Organism: Escherichia coli K-12
Source: Gene Ontology annotations
Aspect: biological process
Evidence codes: IDA direct assay; IEA electronic annotation; IMP mutant phenotype

Genes annotated directly (3):
- rnc (RNase III): involved in, IMP PMID:3308454; IEA
- pcnB (poly(A) polymerase I): acts upstream of or within, IDA PMID:10361280
- rnr (RNase R): acts upstream of or within, IMP PMID:14622421

GO term: mRNA processing
Any process involved in the conversion of a primary mRNA transcript into one or more mature mRNA(s) prior to translation into polypeptide.
Identifier: GO:0006397
Parent terms: is a RNA processing; is a mRNA metabolic process
